F box and leucine-rich repeat proteins (FBXL)
Drosophila melanogaster, FlyBase gene groups

Identifier: FBgg0000092
Parent terms: subgroup of F box proteins (FBOX)

Members (12):
CG12402, CG13766, CG32085, CG8272, CG9003, Fbl6, Fbxl4, Fbxl7, FipoQ, Kdm2, Ppa, Skp2
